# cytoplasmic side of endosome membrane

Organism: Canis lupus familiaris
Source: Gene Ontology annotations
Aspect: cellular component
Evidence codes: IEA electronic annotation

The leaflet of the endosome membrane that faces the cytoplasm, including any protein embedded in, attached to, or peripherally associated with it.

Genes annotated directly (1):
- MICALL1 (MICAL like 1): located in, IEA

Further genes annotated to more specific terms (4):
CDIP1, LITAF, LITAFD, RAB5A

Identifier: GO:0010009
Synonyms: external leaflet of endosome membrane; external side of endosome membrane
Parent terms: is a cytoplasmic side of membrane; part of endosome membrane
Child terms with annotated genes: cytoplasmic side of early endosome membrane (1); cytoplasmic side of late endosome membrane (3)
